Gaba-gated chloride channel subunits (GABA-CL)
Drosophila melanogaster, FlyBase gene groups

Identifier: FBgg0000556
Parent terms: subgroup of Ligand-gated chloride channel subunits (LGCC)

Members (4):
- Grd (Glycine receptor)
- Lcch3 (Ligand-gated chloride channel homolog 3)
- Rdl (Resistant to dieldrin)
- CG8916 (uncharacterized protein)
